# positive regulation of receptor internalization

Organism: Saccharomyces cerevisiae S288C
Source: Gene Ontology annotations
Aspect: biological process
Evidence codes: IEA electronic annotation; IGI genetic interaction; IMP mutant phenotype

Any process that activates or increases the frequency, rate or extent of receptor internalization.

Genes annotated directly (3):
- ROG3 (Rog3p): involved in, IGI with ROD1 (has input STE2) PMID:24820415; IGI with LDB19 (has input STE2) PMID:24820415; IEA
- ROD1 (Rod1p): involved in, IGI with ROG3 (has input STE2) PMID:24820415; IGI with LDB19 (has input STE2) PMID:24820415; IEA
- LDB19 (Ldb19p): involved in, IGI with ROG3 (has input STE2) PMID:24820415; IGI with ROD1 (has input STE2) PMID:24820415; IMP (has input STE2) PMID:24820415

Identifier: GO:0002092
Synonyms: up regulation of receptor internalization; up-regulation of receptor internalization; upregulation of receptor internalization
Parent terms: is a regulation of receptor internalization; is a positive regulation of receptor-mediated endocytosis
Regulates: positively regulates receptor internalization
